Organism: Homo sapiens
Source: Harmonizome dataset DisGeNET Gene-Disease Associations
Set type: disease
Association: gene-disease associations curated from genetic association studies
Measurement: genetic association by data aggregation from genome-wide association and other genetic association studies

Genes (8):
- ADH1B (alcohol dehydrogenase 1B (class I), beta polypeptide)
- AKR1A1 (aldo-keto reductase family 1 member A1)
- ALDH2 (aldehyde dehydrogenase 2 family member)
- APOE (apolipoprotein E)
- DLST (dihydrolipoamide S-succinyltransferase)
- JAK2 (Janus kinase 2)
- SLC19A2 (solute carrier family 19 member 2)
- TKT (transketolase)

Set: Wernicke-Korsakoff Syndrome
OMIM mapping confirmed by DO. [LS]. (Human Disease Ontology, DOID_10915)
Link: https://www.disgenet.org/browser/0/1/0/C0349464
